Organism: Caenorhabditis elegans
Source: Gene Ontology annotations
Aspect: molecular function
Evidence codes: IBA biological aspect of ancestor; IEA electronic annotation

Genes annotated directly (3):
- ard-1 (3-hydroxyacyl-CoA dehydrogenase;3-hydroxyacyl-CoA dehydrogenase type-2): enables, IEA; IBA
- dhs-11: enables, IEA
- dhs-25 ((3R)-3-hydroxyacyl-CoA dehydrogenase): enables, IEA

GO term: estradiol 17-beta-dehydrogenase [NAD(P)+] activity
Catalysis of the reaction: estradiol-17-beta + NAD(P)+ = estrone + NAD(P)H + H+. The activity can use NAD+ or NADP+ as the acceptor.
Identifier: GO:0004303
Parent terms: is a steroid dehydrogenase activity, acting on the CH-OH group of donors, NAD or NADP as acceptor
